Organism: Homo sapiens
Source: miEAA, GO Annotations indirect mature

microRNAs (173):
hsa-miR-1-3p, hsa-miR-101-3p, hsa-miR-106a-3p, hsa-miR-1227-3p, hsa-miR-1236-3p, hsa-miR-124-3p, hsa-miR-1252-5p, hsa-miR-1273h-5p, hsa-miR-1292-3p, hsa-miR-134-3p, hsa-miR-148a-3p, hsa-miR-148b-3p, hsa-miR-149-3p, hsa-miR-152-3p, hsa-miR-15a-5p, hsa-miR-15b-5p, hsa-miR-16-5p, hsa-miR-1825, hsa-miR-1827, hsa-miR-186-5p, hsa-miR-1910-3p, hsa-miR-193b-3p, hsa-miR-193b-5p, hsa-miR-195-5p, hsa-miR-197-3p,
hsa-miR-24-3p, hsa-miR-2467-3p, hsa-miR-25-5p, hsa-miR-27b-5p, hsa-miR-30b-3p, hsa-miR-30c-1-3p, hsa-miR-3133, hsa-miR-3144-5p, hsa-miR-3151-5p, hsa-miR-3154, hsa-miR-3160-3p, hsa-miR-3173-3p, hsa-miR-3178, hsa-miR-3179, hsa-miR-3183, hsa-miR-3185, hsa-miR-3192-5p, hsa-miR-328-3p, hsa-miR-328-5p, hsa-miR-33a-3p, hsa-miR-3612, hsa-miR-3672, hsa-miR-3689a-3p, hsa-miR-3689b-3p, hsa-miR-3689c,
hsa-miR-377-5p, hsa-miR-383-3p, hsa-miR-409-3p, hsa-miR-424-5p, hsa-miR-4257, hsa-miR-4271, hsa-miR-4311, hsa-miR-4316, hsa-miR-4318, hsa-miR-4329, hsa-miR-4434, hsa-miR-4447, hsa-miR-4452, hsa-miR-4472, hsa-miR-4476, hsa-miR-4487, hsa-miR-4516, hsa-miR-4524a-5p, hsa-miR-4524b-5p, hsa-miR-4533, hsa-miR-4537, hsa-miR-455-5p, hsa-miR-4668-3p, hsa-miR-4684-3p, hsa-miR-4684-5p,
hsa-miR-4716-5p, hsa-miR-4723-3p, hsa-miR-4725-3p, hsa-miR-4728-5p, hsa-miR-4747-5p, hsa-miR-4749-3p, hsa-miR-4768-3p, hsa-miR-4778-3p, hsa-miR-4779, hsa-miR-4781-3p, hsa-miR-483-5p, hsa-miR-490-3p, hsa-miR-491-5p, hsa-miR-497-5p, hsa-miR-5007-3p, hsa-miR-5008-5p, hsa-miR-501-5p, hsa-miR-503-5p, hsa-miR-506-5p, hsa-miR-5196-5p, hsa-miR-520f-5p, hsa-miR-548ac, hsa-miR-548ae-3p, hsa-miR-548ah-3p, hsa-miR-548aj-3p,
hsa-miR-548am-3p, hsa-miR-548aq-3p, hsa-miR-548bb-3p, hsa-miR-548c-3p, hsa-miR-548d-3p, hsa-miR-548h-3p, hsa-miR-548j-3p, hsa-miR-548u, hsa-miR-548x-3p, hsa-miR-548z, hsa-miR-556-3p, hsa-miR-556-5p, hsa-miR-5571-5p, hsa-miR-558, hsa-miR-5587-5p, hsa-miR-5692a, hsa-miR-5703, hsa-miR-582-5p, hsa-miR-595, hsa-miR-600, hsa-miR-6074, hsa-miR-6086, hsa-miR-6089, hsa-miR-621, hsa-miR-646,
hsa-miR-648, hsa-miR-6499-5p, hsa-miR-650, hsa-miR-6511a-5p, hsa-miR-6515-3p, hsa-miR-665, hsa-miR-6715b-3p, hsa-miR-6740-5p, hsa-miR-6742-5p, hsa-miR-6758-3p, hsa-miR-6758-5p, hsa-miR-6769a-3p, hsa-miR-6769b-3p, hsa-miR-6770-5p, hsa-miR-6779-5p, hsa-miR-6780a-5p, hsa-miR-6780b-5p, hsa-miR-6783-5p, hsa-miR-6785-5p, hsa-miR-6795-5p, hsa-miR-6796-5p, hsa-miR-6799-5p, hsa-miR-6801-5p, hsa-miR-6828-5p, hsa-miR-6838-5p,
hsa-miR-6856-5p, hsa-miR-6864-3p, hsa-miR-6876-5p, hsa-miR-6883-5p, hsa-miR-6885-5p, hsa-miR-6887-5p, hsa-miR-6891-5p, hsa-miR-6892-3p, hsa-miR-7-5p, hsa-miR-7106-5p, hsa-miR-7109-5p, hsa-miR-7161-5p, hsa-miR-7851-3p, hsa-miR-7855-5p, hsa-miR-7977, hsa-miR-8083, hsa-miR-873-3p, hsa-miR-874-5p, hsa-miR-877-3p, hsa-miR-892c-5p, hsa-miR-9-5p, hsa-miR-922, hsa-miR-92a-3p

microRNA set: tRNA methyltransferase activity (GO:0008175)
